# abdominal tergite 4

Organism: Drosophila melanogaster
Source: FlyBase phenotype annotations (phenotypic class, or the anatomical structure affected)

Any abdominal tergite (FBbt:00004476) that is part of some abdominal segment 4 (FBbt:00000025).

Genes whose perturbation gives this phenotype (13):
- sub (subito): sub<Dub> (heat sensitive) PMID:8005447
- Asx (Additional sex combs): Asx<3> (male) PMID:11274417
- trx (trithorax): trx<1> PMID:10224264; trx<JY21> PMID:10224264
- E(z) (Enhancer of zeste): E(z)<A691G.αTub84B.EGFP> PMID:37314226
- Scm (Sex comb on midleg): Scm<D1> (male) PMID:11274417
- gpp (grappa): gpp<61A> (ectopic, male) PMID:15371351
- exd (extradenticle): exd<1> PMID:7635057
- Pc (Polycomb): Pc<3> (male) PMID:18076572
- egh (egghead): egh<5> PMID:4631596; egh<1> PMID:4631596
- CTCF (CTCF): CTCF<P35.2> PMID:17805343; CTCF<E5.5> PMID:17805343; CTCF<R10.3> PMID:17805343; 1 more
- Pcl (Polycomblike): Pcl<1> PMID:6813190; Pcl<1> (male) PMID:11274417; Pcl<3> PMID:6813190
- Prosbeta6 (Proteasome beta6 subunit): Prosβ6<1.tSa> PMID:8415617
- abd-A (abdominal A): abd-A<Uab-HH1> (ectopic) PMID:12397101

Identifier: FBbt:00004793
Parent terms: is a abdominal tergite; part of adult abdominal segment 4
